# gnptab

Organism: Homo sapiens
Source: Harmonizome dataset GeneRIF Biological Term Annotations
Set type: biological term
Association: gene-biological term associations from literature-supported statements describing functions of genes
Measurement: association by literature curation

N-acetylglucosamine-1-phosphate transferase, alpha and beta subunits. This gene encodes two of three subunit types of the membrane-bound enzyme N-acetylglucosamine-1-phosphotransferase, a heterohexameric complex composed of two alpha, two beta, and two gamma subunits. The encoded protein is proteolytically cleaved at the Lys928-Asp929 bond to yield mature alpha and beta polypeptides while the gamma subunits are the product of a distinct gene (GeneID 84572). In the Golgi apparatus, the heterohexameric complex catalyzes the first step in the synthesis of mannose 6-phosphate recognition markers on certain oligosaccharides of newly synthesized lysosomal enzymes. These recognition markers are essential for appropriate trafficking of lysosomal enzymes. Mutations in this gene have been associated with both mucolipidosis II and mucolipidosis IIIA.[provided by RefSeq, May 2010] (NCBI Entrez Gene Database, 79158)

Genes (5):
- CNTNAP2 (contactin associated protein 2)
- FOXP2 (forkhead box P2)
- GNPTAB (N-acetylglucosamine-1-phosphate transferase subunits alpha and beta)
- GNPTG (N-acetylglucosamine-1-phosphate transferase subunit gamma)
- NAGPA (N-acetylglucosamine-1-phosphodiester alpha-N-acetylglucosaminidase)
